Curated Gene Ontology annotations of one organism
Evidence codes: ISS sequence or structural similarity

host cell cytoplasm (cellular component, GO:0030430)
- PA (Protein PA-X): located in, ISS

host cell nucleus (cellular component, GO:0042025)
- PA: located in, ISS

Organism: Influenza A virus (A/Memphis/102/1972(H3N2))
